# RGS4

Organism: Homo sapiens
Source: Harmonizome dataset Pathway Commons Protein-Protein Interactions
Set type: interacting protein
Association: protein-protein associations from low-throughput or high-throughput protein-protein interaction data
Measurement: association by data aggregation

regulator of G-protein signaling 4. Regulator of G protein signaling (RGS) family members are regulatory molecules that act as GTPase activating proteins (GAPs) for G alpha subunits of heterotrimeric G proteins. RGS proteins are able to deactivate G protein subunits of the Gi alpha, Go alpha and Gq alpha subtypes. They drive G proteins into their inactive GDP-bound forms. Regulator of G protein signaling 4 belongs to this family. All RGS proteins share a conserved 120-amino acid sequence termed the RGS domain. Regulator of G protein signaling 4 protein is 37% identical to RGS1 and 97% identical to rat Rgs4. This protein negatively regulate signaling upstream or at the level of the heterotrimeric G protein and is localized in the cytoplasm. Alternatively spliced transcript variants have been found for this gene. [provided by RefSeq, Jul 2008] (NCBI Entrez Gene Database, 5999)

Genes (18):
- GNAZ (G protein subunit alpha z)
- PTAFR (platelet activating factor receptor)
- PLCB1 (phospholipase C beta 1)
- CHRM3 (cholinergic receptor muscarinic 3)
- GNAI1 (G protein subunit alpha i1)
- GNAQ (G protein subunit alpha q)
- ERBB3 (erb-b2 receptor tyrosine kinase 3)
- KRIT1 (KRIT1 ankyrin repeat containing)
- GABBR1 (gamma-aminobutyric acid type B receptor subunit 1)
- GNAO1 (G protein subunit alpha o1)
- GNAI2 (G protein subunit alpha i2)
- GNA11 (G protein subunit alpha 11)
- COPB2 (coat protein complex I subunit beta 2)
- GNA15 (G protein subunit alpha 15)
- GNA14 (G protein subunit alpha 14)
- GNAI3 (G protein subunit alpha i3)
- CALM1 (calmodulin 1)
- COPB1 (coat protein complex I subunit beta 1)

Link: http://www.ncbi.nlm.nih.gov/gene/5999
